GOBP_REGULATION_OF_RHO_PROTEIN_SIGNAL_TRANSDUCTION
Mus musculus, MSigDB 2026.2.Mm, GO biological process

regulation of Rho protein signal transduction

Exact source: GO:0035023

Members (101):
- Kank1 (KN motif and ankyrin repeat domains 1)
- Ripor2 (RHO family interacting cell polarization regulator 2)
- Arhgap35 (Rho GTPase activating protein 35)
- Arhgef2 (Rho/Rac guanine nucleotide exchange factor 2)
- Arap3 (ArfGAP with RhoGAP domain, ankyrin repeat and PH domain 3)
- Synpo2l (synaptopodin 2-like)
- Dock11 (dedicator of cytokinesis 11)
- Met (met proto-oncogene, receptor tyrosine kinase)
- Arhgap42 (Rho GTPase activating protein 42)
- Ccl19 (C-C motif chemokine ligand 19)
- Fxr1 (FMR1 autosomal homolog 1)
- Arhgef16 (Rho guanine nucleotide exchange factor 16)
- Stard8 (StAR related lipid transfer domain containing 8)
- Ripor1 (RHO family interacting cell polarization regulator 1)
- Prag1 (PEAK1 related kinase activating pseudokinase 1)
- Arhgef5 (Rho guanine nucleotide exchange factor 5)
- Abra (actin-binding Rho activating protein)
- Kctd10 (potassium channel tetramerisation domain containing 10)
- Apoc3 (apolipoprotein C-III)
- Flcn (folliculin)
- Erbb2 (erb-b2 receptor tyrosine kinase 2)
- Rtn4r (reticulon 4 receptor)
- F2rl1 (F2R like trypsin receptor 1)
- Arrb1 (arrestin, beta 1)
- Myoc (myocilin)
- Cdc42se2 (CDC42 small effector 2)
- Arhgef10 (Rho guanine nucleotide exchange factor 10)
- Apoa1 (apolipoprotein A-I)
- F2r (coagulation factor II thrombin receptor)
- Dock6 (dedicator of cytokinesis 6)
- Itga3 (integrin alpha 3)
- Rasip1 (Ras interacting protein 1)
- Arhgef3 (Rho guanine nucleotide exchange factor 3)
- Heg1 (heart development protein with EGF-like domains 1)
- 1700006A11Rik (RIKEN cDNA 1700006A11 gene)
- Synpo2 (synaptopodin 2)
- Pdgfrb (platelet derived growth factor receptor, beta polypeptide)
- Net1 (neuroepithelial cell transforming gene 1)
- Itgb1 (integrin beta 1 (fibronectin receptor beta))
- Abl2 (ABL proto-oncogene 2, non-receptor tyrosine kinase)
- Arhgap30 (Rho GTPase activating protein 30)
- Stard13 (StAR related lipid transfer domain containing 13)
- Chordc1 (cysteine and histidine rich domain containing 1)
- F11r (F11 receptor)
- Adra1b (adrenergic receptor, alpha 1b)
- Ngfr (nerve growth factor receptor (TNFR superfamily, member 16))
- Dock9 (dedicator of cytokinesis 9)
- Tax1bp3 (Tax1 (human T cell leukemia virus type I) binding protein 3)
- Plxnb1 (plexin B1)
- Flot1 (flotillin 1)
- Tns3 (tensin 3)
- Col3a1 (collagen, type III, alpha 1)
- Robo1 (roundabout guidance receptor 1)
- Arhgef18 (Rho/Rac guanine nucleotide exchange factor 18)
- Arhgdia (Rho GDP dissociation inhibitor alpha)
- Dock10 (dedicator of cytokinesis 10)
- Arhgef15 (Rho guanine nucleotide exchange factor 15)
- Dock8 (dedicator of cytokinesis 8)
- Lpar1 (lysophosphatidic acid receptor 1)
- Tagap (T cell activation Rho GTPase activating protein)
- Abl1 (Abl proto-oncogene 1, non-receptor tyrosine kinase)
- Cdc42se1 (CDC42 small effector 1)
- Ccdc125 (coiled-coil domain containing 125)
- Stmn1 (stathmin 1)
- Ophn1 (oligophrenin 1)
- Lpar2 (lysophosphatidic acid receptor 2)
- Scai (suppressor of cancer cell invasion)
- Arhgdib (Rho, GDP dissociation inhibitor beta)
- Arhgap20 (Rho GTPase activating protein 20)
- Sema4d (sema domain, immunoglobulin domain (Ig), transmembrane domain (TM) and short cytoplasmic domain, (semaphorin) 4D)
- Eps8l3 (EPS8-like 3)
- Adgrg1 (adhesion G protein-coupled receptor G1)
- Bcl6 (B cell leukemia/lymphoma 6)
- Cul3 (cullin 3)
- Rit2 (Ras-like without CAAX 2)
- Eps8 (EGFR pathway substrate 8)
- Kank2 (KN motif and ankyrin repeat domains 2)
- Tnfaip1 (tumor necrosis factor, alpha-induced protein 1 (endothelial))
- Fermt2 (fermitin family member 2)
- Apoe (apolipoprotein E)
- Arhgef28 (Rho guanine nucleotide exchange factor 28)
- Adra1a (adrenergic receptor, alpha 1a)
- Cdh2 (cadherin 2)
- Ralbp1 (ralA binding protein 1)
- Myo9b (myosin IXb)
- Bcr (BCR activator of RhoGEF and GTPase)
- Nrp1 (neuropilin 1)
- Dock7 (dedicator of cytokinesis 7)
- Pkp4 (plakophilin 4)
- Kctd13 (potassium channel tetramerisation domain containing 13)
- Csnk1a1 (casein kinase 1, alpha 1)
- Akap13 (A kinase anchor protein 13)
- Abr (active BCR-related gene)
- Gpr55 (G protein-coupled receptor 55)
- Eps8l2 (EPS8-like 2)
- Mcf2l (mcf.2 transforming sequence-like)
- Abca1 (ATP-binding cassette, sub-family A member 1)
- Gpr4 (G protein-coupled receptor 4)
- Eps8l1 (EPS8 signaling adaptor L1)
- Ccr7 (C-C motif chemokine receptor 7)
- Dlc1 (deleted in liver cancer 1)
